Organism: Gallus gallus
Source: Gene Ontology annotations
Aspect: biological process
Evidence codes: IBA biological aspect of ancestor

Genes annotated directly (2):
- GC: involved in, IBA
- CYP2R1 (cytochrome P450 family 2 subfamily R member 1): involved in, IBA

Further genes annotated to more specific terms (3):
- CYP24A1 (cytochrome P450 family 24 subfamily A member 1)
- CYP27A1 (cytochrome P450 family 27 subfamily A member 1)
- FGF23 (fibroblast growth factor 23)

GO term: vitamin D metabolic process
The chemical reactions and pathways involving vitamin D, any of a group of related, fat-soluble compounds that are derived from delta-5,7 steroids and play a central role in calcium metabolism. Specific forms of vitamin D include calciferol (ergocalciferol; vitamin D2) and cholecalciferol (calciol; vitamin D3).
Identifier: GO:0042359
Synonyms: vitamin D metabolism
Parent terms: is a steroid metabolic process
Child terms with annotated genes: vitamin D biosynthetic process (3); vitamin D catabolic process (2)
